# myelitis

Organism: Danio rerio
Source: Alliance of Genome Resources disease annotations
Evidence codes: IEA electronic annotation

A spinal cord disease that is characterized by inflammation of the white matter or gray matter of the spinal cord.

Associated genes (5):
- mhc2d8.45b1 (major histocompatibility complex class II d8.45b1): implicated via orthology, IEA based on HLA-DPB1 (Hsa)
- mhc2dab (major histocompatibility complex class II DAB gene): implicated via orthology, IEA based on HLA-DPB1 (Hsa)
- mhc2dbb (major histocompatibility complex class II DBB gene): implicated via orthology, IEA based on HLA-DPB1 (Hsa)
- mhc2dcb (major histocompatibility complex class II DCB gene): implicated via orthology, IEA based on HLA-DPB1 (Hsa)
- mhc2dgb (major histocompatibility complex class II DGB gene): implicated via orthology, IEA based on HLA-DPB1 (Hsa)

Further genes annotated to more specific terms (36):
- aqp4 (aquaporin 4)
- c3a.1 (complement C3a, tandem duplicate 1)
- c3a.2 (complement C3a, tandem duplicate 2)
- c3a.3 (complement C3a, tandem duplicate 3)
- c3a.4 (complement C3a, tandem duplicate 4)
- c3a.6 (complement C3a, tandem duplicate 6)
- c3b.1 (complement C3b, tandem duplicate 1)
- c3b.2 (complement C3b, tandem duplicate 2)
- cd28 (CD28 molecule)
- cd59a (CD59 molecule (CD59 blood group) a)
- chia.1 (chitinase, acidic.1)
- chia.2 (chitinase, acidic.2)
- chia.3 (chitinase, acidic.3)
- chia.4 (chitinase, acidic.4)
- chia.5 (chitinase, acidic.5)
- cxcl8a (C-X-C motif chemokine ligand 8a)
- cxcl8b.1 (C-X-C motif chemokine ligand 8b, tandem duplicate 1)
- cxcl8b.3 (C-X-C motif chemokine ligand 8b, tandem duplicate 3)
- foxp3a (forkhead box P3a)
- foxp3b (forkhead box P3b)
- hnrnpa1a (heterogeneous nuclear ribonucleoprotein A1a)
- hnrnpa1b (heterogeneous nuclear ribonucleoprotein A1b)
- il21 (interleukin 21)
- il6 (interleukin 6 (interferon, beta 2))
- ly97.2 (lymphocyte antigen 97, tandem duplicate 2)
- ly97.3 (lymphocyte antigen 97, tandem duplicate 3)
- mmp2 (matrix metallopeptidase 2)
- mmp9 (matrix metallopeptidase 9)
- nefla (neurofilament light chain a)
- neflb (neurofilament light chain b)
- nfkb1 (nuclear factor of kappa light polypeptide gene enhancer in B-cells 1)
- s100b (S100 calcium binding protein, beta (neural))
- si:ch211-226m16.2 (si:ch211-226m16.2)
- tnfrsf18 (tumor necrosis factor receptor superfamily, member 18)
- zeb1a (zinc finger E-box binding homeobox 1a)
- zeb1b (zinc finger E-box binding homeobox 1b)

Identifier: DOID:322
Synonyms: Infectious Myelitis; inflammatory myelopathies; Inflammatory Myelopathy; Myelitides; Spinal Cord Inflammation; Spinal Cord Inflammations
Parent terms: is a spinal cord disease; is a Central Nervous System Infections; is a Inflammation
Child terms with annotated genes: transverse myelitis (21); HTLV-1-associated myelopathy/tropical spastic paraparesis (26)
